iModulon: Zinc-1 iModulon
Species: Escherichia coli K-12 MG1655
Database: iModulonDB, dataset precise1k
Regulator: Zur or ZntR or CueR
Function: Zinc sensing and uptake; copper sensing and export
Category: Uncharacterized
Overlap with the known regulon: precision 64%, recall 64%
Method: independent component analysis of an RNA expression compendium
Expression variance explained: 0.99%

Member genes:
- cueO (b0123): cuprous oxidase/multicopper oxidase with role in copper homeostasis [Secondary metabolites biosynthesis, transport, and catabolism]
- ykgM (b0296): putative ribosomal protein [Translation, ribosomal structure and biogenesis]
- copA (b0484): Cu(+) exporting P-type ATPase [Inorganic ion transport and metabolism]
- pliG (b1178): inhibitor of g-type lysozyme [Function unknown]
- mepM (b1856): peptidoglycan DD-endopeptidase MepM [Cell wall/membrane/envelope biogenesis]
- znuA (b1857): Zn(2(+)) ABC transporter periplasmic binding protein [Inorganic ion transport and metabolism]
- znuC (b1858): Zn(2(+)) ABC transporter ATP binding subunit [Inorganic ion transport and metabolism]
- znuB (b1859): Zn(2(+)) ABC transporter membrane subunit [Inorganic ion transport and metabolism]
- zinT (b1973): metal-binding protein ZinT [Function unknown]
- yodB (b1974): putative cytochrome [Energy production and conversion]
- rcnA (b2106): Ni(2(+))/Co(2(+)) exporter [Intracellular trafficking, secretion, and vesicular transport]
- zntA (b3469): Zn(2(+))/Cd(2(+))/Pb(2(+)) exporting P-type ATPase [Inorganic ion transport and metabolism]
- rpmE (b3936): 50S ribosomal subunit protein L31 [Translation, ribosomal structure and biogenesis]
- ykgO (b4506): putative ribosomal protein [Translation, ribosomal structure and biogenesis]
